GOBP_MULTI_CILIATED_EPITHELIAL_CELL_DIFFERENTIATION
Homo sapiens, MSigDB 2026.2.Hs, GO biological process

multi-ciliated epithelial cell differentiation

Exact source: GO:1903251

Members (13):
CEP152, NFIB, CEP63, E2F4, MCIDAS, IL13, PLK4, CCDC78, CCNO, FOXJ1, DEUP1, TP73, WFDC2
